Organism: Sus scrofa
Source: Gene Ontology annotations
Aspect: biological process
Evidence codes: IEA electronic annotation

Genes annotated directly: involved in, IEA (7):
ALOX5 CREB3L1 E2F2 EPN1 PIK3CB SEMA6A THBS1

GO term: negative regulation of sprouting angiogenesis
Any process that stops, prevents or reduces the frequency, rate or extent of sprouting angiogenesis.
Identifier: GO:1903671
Synonyms: down regulation of sprouting angiogenesis; down-regulation of sprouting angiogenesis; downregulation of sprouting angiogenesis
Parent terms: is a negative regulation of angiogenesis; is a regulation of sprouting angiogenesis
Regulates: negatively regulates sprouting angiogenesis
Child terms with annotated genes: negative regulation of cell adhesion involved in sprouting angiogenesis (1)
